Organism: Homo sapiens
Source: Enrichr library Rare Diseases GeneRIF ARCHS4 Predictions
Set type: genes associated with a disease
Resource: https://www.ncbi.nlm.nih.gov/gene/about-generif

Genes (200):
VIL1, PBLD, SLC23A1, HNF4G, AOC1, MTTP, STXBP1, KCNA2, PLB1, NAT2, SELENOP, SDCBP2, NGEF, SLC5A1, AGPAT2, CLCA1, ACE2, PHGR1, FAM3B, PRR15L, DEFA6, ENTPD8, CYP4F12, NR1H4, SLC1A1,
CCL25, RBP2, NAALADL1, ARHGEF16, LRRC66, STX1B, ASPNAT, TPPP, OTC, FABP6, C11orf86, TMIGD1, REG4, ACE, SYT1, CHN1, CLDN7, YWHAH, ST14, PRSS8, NR1I2, GPA33, CPLX2, SLC6A19, GNA11,
REG3A, CKMT1B, C17orf78, SOWAHA, HHLA2, LGALS4, CHP2, ITLN2, CDX2, AMN, ATP2B2, BTNL8, CAMK2N1, RAB3A, C1orf115, SLC5A12, SV2B, PLS1, IL22RA1, RASGRF1, HSD11B2, PCK2, GBA3, PPP2R2C, GDA,
DEFA5, DMBT1, MS4A10, PPP1R14D, NCDN, ITPK1, GUCA2A, CYP2C18, NHERF4, HAPLN4, DIRAS2, LRRC19, DGAT1, SOWAHB, DNM1, MGAM, SLC10A2, CDHR5, TMEM253, DHRS11, GRIN1, CDH17, PLCB3, CADM3, CUBN,
MUC13, ATP1A3, GUCA2B, OAT, TMEM54, NAPB, ANPEP, MEP1B, VSNL1, EPB41L4B, TUBAL3, PHYHIP, APOA4, ERICH4, KIF5A, MOGAT2, EPS8L3, MALRD1, ITPKA, BAIAP2L2, ADGRG7, MEP1A, CLRN3, CCL15-CCL14, CKMT1A,
PTPRH, SI, ALDOB, GABRA1, TM4SF20, CREB3L3, MUC3A, SLC17A7, DPEP1, KCNJ9, KCNJ13, ATP9A, MUC17, CYP4F2, SLC5A9, SLC12A5, SLC6A17, ALPI, CLDN15, EPCAM, SLC5A11, SNAP25, AKR7A3, PLA2G2A, SLC13A1,
DNAJC6, APOBEC1, SLC25A23, KRT20, CAMK2A, B3GALT5, TMEM82, SLC13A2, BTNL3, SPINK4, SCAMP5, PRAP1, XPNPEP2, ABCG2, CYP2J2, ENPEP, TM6SF2, SLC51B, KHK, PACSIN1, CDHR2, CPO, UNC5CL, HPCAL4, ZG16,
CDX1, ACSL5, SULT1A2, SNAP91, TSPAN8, SYN2, MAOA, MISP, SLC15A1, OLFM4, ADAMDEC1, ISX, CES2, MALL, FAIM2, MYO1A, USH1C, FABP2, RAP1GAP, UGT2A3, GUCY2C, MAPK8IP2, SLC39A5, PLEKHG6, PCK1

Gene list: Cystinuria
